Gene set: hsa-miR-4776-3p
Species: Homo sapiens
Database: Harmonizome dataset TargetScan Predicted Nonconserved microRNA Targets
Link: http://www.targetscan.org/cgi-bin/targetscan/vert_70/targetscan.cgi?mirg=hsa-miR-4776-3p
Set type: microRNA
Association: target gene-microRNA associations predicted using nonconserved miRNA seed sequences
Measurement: association by computational motif search

Genes (416):
FAIM, TUBB1, CSAD, TNFSF14, SNTN, ESYT3, AMOTL1, ATP6V1H, MTERF1, CDCP2, TLR3, GLRB, GFOD1, MCM6, ZNF667, PAPOLB, ATP5MC3, ARHGAP11A, DLEC1, NUDT21, LIN54, AGO3, RRAGC, EPB41L3, BMP2K,
KCNA6, CCDC68, ZNF138, PDCL3, SLC30A5, RABGAP1L, SLC16A7, TMEM181, ZNF709, SP100, CMTM6, ZNF329, TRIM14, EFCAB13, BICC1, ENTHD1, OR7D2, BLTP2, ATP23, ICA1L, GPRASP3, MVK, FCGR3B, SNX14, CXCL5,
TAX1BP1, CUL3, DCTD, ZNF528, DENND2B, LYRM1, IFIT2, SLFN11, FCGR2B, ATAT1, RPP38-DT, MARCHF11, CCND2, ADAMTS2, IGF2BP3, ASB14, UQCRQ, ALOX15, ZNF100, SAV1, ZNF85, FBXO22, OLA1, POLK, ZNF430,
TMEM243, KIAA2013, JAKMIP2, TEX15, PRKAG2, TRIM33, NWD1, RSL24D1, CACNB4, IL6R, ENOX1, PPIL4, ZNF880, FASTKD5, FAABTP, SLC35F5, TBCEL, PLXNC1, HYPK, PRKCQ, ID4, ZBTB2, DLG2, NPB, CFAP300,
XPO7, ELF5, BHLHE22, MARCHF7, BNIP2, ZNF506, NUP43, COA8, SLC19A4P, C1QTNF2, CHD6, DIP2B, CP, OCIAD1, GPR132, DDX25, FAM133A, SFTPA2, SAMD8, OPTN, SYCE1, FAM89A, DENND4C, MBD1, TSPAN31,
ZMYND19, APPL2, PTER, CISD1, ALG10, MUC7, DISC1, KCTD4, RMDN1, CC2D2A, CTSC, MPC1, ZNF454, IDS, C1orf74, RASA4, WDR43, ANKK1, ZNF493, RTL4, AQP4, MTMR9, CALML4, WDR48, TCEAL8,
TMEM179, MTX3, MARCHF8, ZNF714, MRPS25, ADAM22, YME1L1, PFKFB2, ALG10B, GIMAP2, MGAT5B, OSBPL8, PTCHD4, SSPN, RGL2, GBP6, TMEM107, FPGS, POC1B-GALNT4, CLIC2, PLA2R1, CBLN2, PTGES3, TAF8, TNFRSF25,
CCR7, CCDC184, DSE, ARL1, TMEM192, MTM1, COL11A1, SLC35E4, MAP4K4, GEMIN2, POT1, LOC81691, CRACDL, RP2, BTN3A2, GALNT4, REEP1, FAN1, SOX4, ZNF285, SMNDC1, HOMEZ, MPDZ, ST6GALNAC1, TRIM45,
SLC7A11, PALB2, FGF23, LINC02872, ITFG2, RTL3, SCN5A, IFT22, GPALPP1, ANGPT1, CDC27, PATE4, CDCA7L, RPE, NAA40, TGS1, LONP2, KCNH8, ZNF483, USH2A, MICU2, DIRC1, LRRC38, CDR2, PTGS2,
CD55, SEZ6L, EXPH5, GNAZ, DORIP1, ZNF786, COX16, SLC20A2, PRG4, MKLN1, ATG2B, MINDY2, CISD3, MT1X, CLEC6A, TMED6, DUSP19, ITSN1, ARGFX, LYPLA1, CDH23, RNF145, TMEM217, SEC62, WDR35,
AMPH, NUP85, UTP23, PSMD5, ENTPD1, PTP4A1, MIB1, FAM110D, EXD2, FBXO36, CMBL, SYNJ2BP-COX16, CLEC18C, ZNF431, ZNF544, PADI6, MTCL3, SPARC, FAF2, RAB39B, TIMP3, SLC35C1, KIAA0753, CENPS, ZNF322,
AGO4, DUSP18, PCDH11X, FCF1, HVCN1, REXO1L1P, PLA2G2D, LTBR, BMP3, KIAA0408, RBM4, EVI2B, CLDN16, ARHGEF26, OSBPL2, LRIF1, EXOC6, SAXO2, PRKAR2B, FKTN, PARD6B, ZNF322P1, TMEM42, HOMER1, BHMT2,
SPEG, ERVV-1, CRB1, NRIP2, NFIA, DIP2C, C10orf105, SLC17A5, LUZP1, LGALSL, CERS2, PRDM10, RARB, PCDH11Y, INKA2, PRSS12, METAP1, ZNF587B, SMPX, COL13A1, HOOK1, MSANTD2, CDAN1, FOXR2, ST8SIA4,
FAM228B, RIOK2, CAPS, OXSR1, NR1H4, MS4A14, GRK6, PIK3R2, ZSCAN30, HSDL2, ELOC, MRPL30, SLF2, ZNF793, TAF9B, PPP3CA, CCDC89, MRPS35, RAB8A, NAMPT, GAP43, FUNDC2, FOXI1, LRCH2, DENND1B,
MSH3, IL11, ADAM10, MLANA, ZNF529, WDR64, IL1R1, SCD5, ROCK1, MAGI1, MACIR, C5AR1, GJA5, GCM2, PDE10A, LOC100505549, TENT5D, PRC1, GJB4, LYVE1, DICER1, OLFM4, GYPA, HBS1L, CORO1C,
KNSTRN, KLHL1, GUCY1B1, SNAPC5, SNRPE, NEDD1, ZRANB1, ACTL10, SDC1, GOLGA6L9, AKAP10, NR4A3, LBR, PRPF4, NAALADL1, PRR27, ETV4, WIPF3, PDK1, HMGN1, TRIM48, ANO3, TIMM8B, PEX5L, HABP4,
ZNF674, FBXL5, GGCX, PDE6A, SPTLC3, CUL4B, HSF5, MCMDC2, AZI2, TREML2, KRT40, IL33, BKGD, MANEA, SRP19, UBE2B
